calcineurin complex
Nakaseomyces glabratus CBS 138, Gene Ontology annotations

A heterodimeric calcium ion and calmodulin dependent protein phosphatase composed of catalytic and regulatory subunits; the regulatory subunit is very similar in sequence to calmodulin.

Identifier: GO:0005955
Synonyms: protein phosphatase type 2B complex
Parent terms: is a protein serine/threonine phosphatase complex; is a intracellular protein-containing complex
Aspect: cellular component
Evidence codes: IEA electronic annotation

Genes annotated directly (1):
- CNB1 (calcineurin regulatory subunit B): part of, IEA
